# CAAGAGC

Organism: Mus musculus
Source: miEAA, miRBase Seed family mature

microRNAs (1):
- mmu-miR-335-5p
